Gene list: PEX14
Species: Homo sapiens
Database: Enrichr library BioPlex 2017
Set type: proteins that physically interact with the named protein or belong to its complex
Resource: http://bioplex.hms.harvard.edu/

Genes (19):
- AP2M1 (adaptor related protein complex 2 subunit mu 1)
- ATRIP (ATR interacting protein)
- CCL4 (C-C motif chemokine ligand 4)
- CROCC (ciliary rootlet coiled-coil, rootletin)
- FOXJ1 (forkhead box J1)
- GPR156 (G protein-coupled receptor 156)
- HOMER3 (homer scaffold protein 3)
- IKZF5 (IKAROS family zinc finger 5)
- MIER2 (MIER family member 2)
- NEU2 (neuraminidase 2)
- NME3 (NME/NM23 nucleoside diphosphate kinase 3)
- P4HA3 (prolyl 4-hydroxylase subunit alpha 3)
- PNPLA2 (patatin like domain 2, triacylglycerol lipase)
- PNPLA3 (patatin like domain 3, 1-acylglycerol-3-phosphate O-acyltransferase)
- PRKCSH (PRKCSH beta subunit of glucosidase II)
- RPL28 (ribosomal protein L28)
- SIRT6 (sirtuin 6)
- TP63 (tumor protein p63)
- TUBB (tubulin beta class I)
